GO term: CLOCK-BMAL transcription complex
Species: Gallus gallus
Database: Gene Ontology annotations
Description: Transcription factor complex which interacts with E-box regulatory elements in target genes, including Period (Per1, Per2, Per3) and Cryptochrome (Cry1, Cry2), to activate their transcription during the daytime. The CRY-PER complexes inhibit CLOCK-BMAL1-driven transcription in a negative feedback loop to generate circadian rhythms.
Identifier: GO:1990513
Synonyms: CLOCK/BMAL complex
Parent terms: is a RNA polymerase II transcription regulator complex
Aspect: cellular component
Evidence codes: IBA biological aspect of ancestor; IEA electronic annotation

Genes annotated directly (3):
- NPAS2 (neuronal PAS domain protein 2): part of, IBA
- CLOCK (clock circadian regulator): part of, IBA; IEA
- PASD1 (PAS domain containing 1): part of, IBA
